# 697 HAEMATOPOIETIC AND LYMPHOID TISSUE

Organism: Homo sapiens
Source: Enrichr library Cancer Cell Line Encyclopedia
Set type: genes highly expressed in a cancer cell line relative to other lines
Resource: https://portals.broadinstitute.org/ccle/home

Genes (199):
ABHD17B, ADAMTS18, AFF2, ALKAL2, AMOT, ANKRD26P3, ANKS1B, APBA1, APBB1IP, AR, ARFGEF1, ARL11, ATP2B2, BACH2, BLK, BLNK, CCDC149, CCDC69, CCDC81, CCM2L, CCND3, CCNJ, CD19, CD1A, CD96,
CDK9, CIAO3, CLEC14A, CLEC2D, CNKSR2, CORO6, CPA6, CPXM1, DAB1, DCHS2, DDN, DLEU2, DMD, DNTT, DRAXIN, DYRK3, EBF1, EBF3, EDEM1, EPC1, EPHA3, ERG, FBXW7, FLRT1, FLT1,
FLT3, FOXL2, FPGS, FXN, GAB1, GCSAM, GDF11, GLT1D1, GPR52, GZMA, GZMK, H2AC16, H2BC13, H2BC14, H2BC3, H3C11, H3C7, H4C1, H4C13, HAR1A, HCG22, HMHB1, HMX2, HPS4, IGHD,
IGHM, IGHV4-34, IGLL1, IKZF2, IL12RB2, IRAG2, IRX1, ISM1, ITGA8, JAKMIP1, JCHAIN, KCNJ12, KCNJ16, KCNJ2, KCNK12, KCNMB1, KRTAP4-6, LAMP5, LEF1, LINC00305, LINC02909, LOC100128751, LOC100130458, LOC100505572, LOC100505697,
LOC100505801, LOC100506459, LOC100506972, LOC100507043, LOC100507049, LOC100507064, LOC100507193, LOC100507254, LOC100628307, LOC283392, LOC285889, LOC286370, LOC400680, LOC441179, LOC641518, LOC728175, LRFN2, LRRC3B, LSM14B, MAGI1, MAP3K1, MAPKAPK2, MDM2, MEF2C, MEFV,
MEGF11, MGC34800, MSH6, MT1G, MTOR, MYLK2, MYT1L, NIN, NKAIN3, NPY, NRG3, NT5C1B, NTN1, OPALIN, OR2B2, OR2B3, PAPOLB, PCSK6, PER3P1, PHACTR3, PRL, PRR32, QRSL1, RAG1, RAG2,
RCSD1, RORB, RPRML, RUNX1, SCARF1, SCGB2B2, SH2D4B, SLAMF1, SLC25A53, SLC35E3, SLC7A3, SNX22, SORBS1, SPAG6, SPZ1, ST8SIA4, SYCP2L, TAFA1, TAS2R16, TASL, TCERG1L, TCL1A, TEC, TENM4, TERT,
TEX19, THSD7B, TMEM131L, TOP2B, TPH2, TRHDE, TRPC4, TTPA, TUB, TYRO3P, UBASH3B, VAT1L, VIPR2, VPREB1, VPREB3, WNT16, XK, YPEL1, ZCCHC7, ZNF135, ZNF501, ZNF549, ZNF626, ZNF678
